Organism: Danio rerio
Source: Gene Ontology annotations
Aspect: biological process
Evidence codes: IBA biological aspect of ancestor; IDA direct assay; IEA electronic annotation

Genes annotated directly (1):
- slc22a7b.3 (solute carrier family 22 member 7b, tandem duplicate 3): acts upstream of or within, IDA PMID:29030288

Genes annotated directly: involved in, IBA (4):
lrrc8c, lrrc8ab, lrrc8da, si:zfos-323e3.4

Genes annotated directly: involved in, IEA (14):
slc4a3 slc39a14 slc4a4a slc4a2b slc4a5b slc4a8 slc4a4b gphra slc4a10b slc4a5a vdac3 slc4a10a slc4a2a slc4a7

Further genes annotated to more specific terms (76):
abcc4, ano10a, ano2a, ano2b, ano6, best1, best2, best4, bsnd, cftr, clcc1, clcn1a, clcn1b, clcn2b, clcn3, clcn5a, clcn5b, clcn6, clic2, clic6, gabra1, gabra2a, gabra5, gabra6a, gabra6b,
gabrb1, gabrb2a, gabrb3, gabrb4, gabrd, gabrg1, gabrg2, gabrp, gabrr1, gabrr2a, gabrr3b, gabrz, glra1, glra3, glra4a, glrba, mfsd8, pacc1, slc12a1, slc12a10.1, slc12a10.2, slc12a10.3, slc12a2, slc12a2l, slc12a3,
slc12a4, slc12a5a, slc12a5b, slc12a6, slc12a7a, slc12a7b, slc12a8, slc12a9, slc17a6a, slc17a6b, slc17a8, slc25a14, slc26a1, slc26a10, slc26a2, slc26a4, slc26a5, slc26a6.2, slc26a6l2, slc6a2, ttyh1, ttyh2, ttyh2l, ttyh3a, ttyh3b,
zgc:153039

GO term: monoatomic anion transmembrane transport
The process in which a monoatomic anion is transported across a membrane. Monatomic anions (also called simple anions) are negatively charged ions consisting of exactly one atom.
Identifier: GO:0098656
Synonyms: anion transmembrane transport
Parent terms: is a monoatomic anion transport; is a monoatomic ion transmembrane transport
Child terms with annotated genes: chloride transmembrane transport (79)
